Gene list: regulation of cellular component organization (GO:0051128)
Species: Danio rerio
Database: FishEnrichr library GO Biological Process 2018
Set type: genes annotated to a Gene Ontology biological process

Genes (41):
- wtip (WT1 interacting protein)
- pacsin1b (protein kinase C and casein kinase substrate in neurons 1b)
- si:ch211-173p18
- ston2 (stonin 2)
- unc119a1 (unc-119 lipid binding chaperone a1)
- zranb1b (zinc finger, RAN-binding domain containing 1b)
- slc3a2b (solute carrier family 3 member 2b)
- qrich1 (glutamine-rich 1)
- rab5c (RAB5C, member RAS oncogene family)
- zmym2 (zinc finger, MYM-type 2)
- zgc:91999 (zgc:91999)
- wnt11 (wingless-type MMTV integration site family, member 11)
- aak1b (AP2 associated kinase 1b)
- rab5b (RAB5B, member RAS oncogene family)
- rab20 (RAB20, member RAS oncogene family)
- zmym4.1 (zinc finger MYM-type containing 4, tandem duplicate 1)
- pacsin2 (protein kinase C and casein kinase substrate in neurons 2)
- rab21 (RAB21, member RAS oncogene family)
- si:ch211-66i15
- strip1 (striatin interacting protein 1)
- rab4b (RAB4B, member RAS oncogene family)
- rab5aa (RAB5A, member RAS oncogene family, a)
- si:ch211-266o15
- pllp (plasmolipin)
- wfdc1 (WAP four-disulfide core domain 1)
- dmxl2 (Dmx like 2)
- lamtor2 (late endosomal/lysosomal adaptor, MAPK and MTOR activator 2)
- pacsin1a (protein kinase C and casein kinase substrate in neurons 1a)
- slc3a2a (solute carrier family 3 member 2a)
- ophn1 (oligophrenin 1)
- bap1 (BRCA1 associated deubiquitinase 1)
- rab4a (RAB4a, member RAS oncogene family)
- git2a (GIT ArfGAP 2a)
- pacsin3 (protein kinase C and casein kinase substrate in neurons 3)
- unc119b (unc-119 lipid binding chaperone B)
- rab5ab (RAB5A, member RAS oncogene family, b)
- aak1a (AP2 associated kinase 1a)
- si:ch211-51c14
- camsap1b (calmodulin regulated spectrin associated protein 1b)
- bmp2k (BMP2 inducible kinase)
- fitm2 (fat storage inducing transmembrane protein 2)
